Organism: Mus musculus
Source: TFLink, small- and large-scale evidence (part 1 of 3)

Targets (8928):
Slc25a32, Dkk1, B3gat1, Paxbp1, Hdac11, Syt3, Derl2, Ccng2, Ran, Cd1d2, Noazfp, Lrrc9, 2810021J22Rik, Vps11, Mrpl12, Pcdhgc4, Doc2a, Ecm2, Gm9958, Mc4r, Wdr54, Sar1a, BC025920, A130057D12Rik, Ppm1h,
Alg6, Fubp1, Sipa1l1, Anapc5, Ap1g1, Srsf5, Snx11, Rps18, Mroh7, Gna15, Gm5475, Nherf1, Snai3, Camk2d, Sms, Neurl1b, Foxp4, Ing3, Srebf1, Castor1, Atp6v0e2, Nifk, Jsrp1, Mars2, Extl1,
Ppp1cb, Ttpa, Phyhd1, Fam169a, Pias2, Psenen, Arl6ip6, Xkr6, Mtch1, Gfra1, Pex13, Rapgef3, U2af2, Mtfr1, Srr, Trib2, Snrpb, Eomes, Lgr4, Hnrnph3, Hic2, Tmem208, Spag4, LTO1, Idh1,
Gm37988, Uap1, Usp34, Olfml3, Acox1, Atp11a, Eno1, Matn1, Brpf1, Cyb561d2, Gpr162, Fgf11, Rcan3, Arvcf, Cys1, Pggt1b, Wif1, Eif3l, Cnot8, Foxf2, Igfals, Fam110b, Kcnab3, Fbxo33, Mgat1,
Usp25, Tm4sf5, Scg2, Fgf12, Tet1, Lsamp, Snx9, Magi2, Paics, C1qc, Ckap4, Eral1, Nsfl1c, Mrtfb, Tut1, Nxph1, Snrpa1, Tpst1, Cops2, Togaram1, Rnf128, Atp5po, P2rx1, Chfr, Fyttd1,
Caprin1, Rad23b, Pvr, Prdm16, Syne1, Kdm3b, Rffl, Foxo1, Igf2bp1, Ceacam20, Lats1, Padi3, Pafah1b3, Zbtb49, Nin, Ghdc, Camkv, Brca2, Cc2d1a, Zfp729b, Polr1f, Ice1, Med14, Dmtf1, Ripply1,
Ephb2, Cep104, Enpp3, Inhca, Rpl31, Tfg, Hycc1, Tmem91, Ttc39d, G3bp2, Spata31d1d, Pex7, Stt3b, Suclg1, Frs3, Tmem229b, Zbtb20, Dsg2, Mfn2, Man2a2, Ston1, P3h3, Ptprr, Jpt2, Mta1,
Slc6a14, Ralb, Lage3, Lix1, 9230106D20Rik, Srrt, Zbtb8a, Tdrp, Gask1a, Slc50a1, Mpped1, Hspa5, AW146154, Myh14, Mvp, Hccs, Eef1akmt1, Mtfmt, Melk, Gys1, Vwa5b1, 2210016L21Rik, Rad9a, Dnaaf1, Mdfi,
Rab39b, Hexim2, Prickle2, Fancd2os, Zbed4, Tti1, Glipr2, Ezh2, Zgrf1, Gm10277, Sack1h, Tbkbp1, Tmem38a, Foxr2, Rbm26, Iqcb1, Krtap10-29, Slc26a5, Syt5, Glmn, Crybg1, Slc39a7, Rab7, Hoxa10, Gh,
Nr2f1, Myrf, Fchsd2, Traip, Pfdn2, Shf, Cyba, Zfp609, Sod1, Klk11, Nfatc4, Use1, Sox6, Emc6, Haus5, Unc5a, Smarcd2, Phax, Acbd4, Mllt10, Cend1, Csde1, Smc4, Mn1, Lamtor2,
Mcmbp, Ncapd2, Fzd7, Dmkn, Lrrc14, Gstp3, Matn4, Wbp11, Pet100, Dnajc12, Des, Nebl, Nme3, Tnfrsf10b, Otud3, Shld1, Mast4, Phtf1, Ano7, Aebp2, Rsbn1, Maff, Slc23a2, Zfp219, Ism1,
Nrxn1, Akt1, Metap2, Sema4a, Slc2a4, Cdnf, Dsc3, Adam30, Akap5, Slc12a9, Rgs11, Cfap119, Arc, Pax3, Iffo1, Gm20532, Pds5a, Ndufab1, Zfp777, Gm19426, Ankrd17, Rabggta, Rbm14, Acvr2b, Ptrh1,
Wdr75, Zfp113, Stard9, Lsr, Tspan31, Nans, Npffr1, Hs3st1, Dbnl, Hsf2bp, Zfp362, Smg5, Mmd, Ermardl1, Meis1, Hspa8, Ralgapb, Sfrp1, Fam222a, Marf1, Yrdc, Ppp3cb, Pde2a, Ahsa2, Tmem161a,
Cfap251, Orc5, Exosc5, Tmtc1, Rpl5, Slc29a3, Selenbp1, Mtf2, Basp1, Snrnp27, Ero1b, Oas1a, Smco4, Lpgat1, Fam241b, Islr, Svopl, Dynll1, Ppa2, Tnnc2, Mfhas1, Crebl2, Agap1, Tbx18, Lbh,
Map3k2, Topors, Ccne2, Ppp1r35, Ascc3, Zfp423, Reln, Catsper2, Dcaf10, Kif19a, Gm12185, Prrt3, Ubb, Negr1, Nanos3, Galnt3, Zfp655, Cdk13, Gm20695, Vwa3a, Lta4h, Slc10a7, Myef2, Pcf11, Cldn11,
Gstm6, Sipa1l3, Hoxc13, Tas1r1, Cnih1, Yjefn3, Xylt1, Klf3, Pycr3, Pakap, Insig2, Dpy19l3, Lonp1, Tnfsf13, Pdia3, Vstm2b, Vwa5b2, Gpank1, Wdr38, C1qbp, Itgb3bp, 1700069L16Rik, Dbx1, Srgap3, Rmnd1,
Serf1, Kcnj14, Mab21l3, Spaca4, Cpne5, Aldh18a1, Foxl1, Flywch1, Anxa7, Tmem120a, H2bc12, Elob, Ttc9c, Ergic3, Racgap1, Sh3bp4, Rpl7a, Fcgbp, Kdm5c, Syt4, Zfp114, H2ac11, Hps1, Rtf2, Pcsk7,
Ifi30, Ak1, Duxf4, Fancd2, Cdh7, Bmf, Mgat5b, Ermardl2, Dync1li1, Wnt5b, Sfr1, Tpt1, Las1l, Lef1, Plxna3, Inka2, Tbc1d17, Tmem263, Ckmt1, Fam20c, Dipk1a, Cap2, Dmrt2, Ensa, Zfp36l1,
Iqsec1, Carhsp1, Barhl1, Hpcal4, Syt1, Fign, Scube3, Sin3a, Ttll12, Lyst, Ube2v2, Psip1, Plec, Pura, Proca1, Klk12, Usp46, Zfp383, Rab12, Slc35a2, Pfkl, Sntb2, Galc, Cfap46, Tmem120b,
Esrp2, Plppr5, Rdh8, Tubb2a, Chd4, Pkd1, Rusc1, Pop1, Tifa, Mzf1, Ltb, Rhbdl3, Tnrc6b, Nek9, Pla2g4e, Nfasc, Gata1, Htr1d, Slc17a9, Pter, Slc38a12, Mpzl1, Madcam1, Cetn2, Sorbs3,
Syt12, Polr2f, Emc4, Helz2, Slc35b4, Atoh8, Krr1, Bex3, Nop16, Epha10, Fastkd5, Pdzd2, Sema6c, Cdc50b, Rab18, Gtf2h5, Mt4, Natd1, Trim52, Med9, Aldoc, Ap3b2, 1700102P08Rik, Aak1, Tap1,
Zfp46, Akirin1, Ccnc, Ptprs, Rnf5, Tmed2, Zfp715, Creb3l3, Mthfd2l, Psmb6, Apod, Med8, Lrrc2, Cggbp1, Usp30, Tpcn1, Fabp7, Mpg, Ppp6r3, Spesp1, Cmtr1, Tbc1d1, Wdr12, Gga3, Mon1a,
Pdcd11, Ndufb4, Ca14, Btbd19, Rps10, Pogz, Rslcan18, Spink2, Laptm4b, Rtn3, Rnf38, Actl11, Ncdn, Arhgef1, Slc25a5, Myo6, Lactb, Rab19, Ttll10, Rbbp8, Pnkd, Chst1, Dlk2, Foxj1, Grcc10,
Gal3st1, Alas1, Cdc14a, Pou2f1, Arf4, Lacc1, Slc60a2c, Urad, Pex10, Pex11g, Zfp846, Hivep2, Upf2, Btg3, Trmt11, Myl3, Zfp444, Arhgef37, Usp50, Dnm2, Rerg, Aplnr, Rbm3, Rbm18, Gen1,
Lrriq4, Hspb1, Rtn1, Chd5, Arhgap18, Ttk, Arf1, Otud1, Gle1, Pdzd8, Rpl28, Uvssa, Fam163b, Nudt16, Taf11, Oxnad1, Lrp2bp, Nr1d2, Traf6, Prdm1, Decr2, Gria3, M1ap, Fndc4, Fam131c,
Sema4c, Fzd4, Kcnip3, Chtop, Pja1, Tsc22d4, Spata31f3, Clcn6, Fyn, Rasgrp2, Rpgrip1, Tma7, Hspb8, Nfkbib, Setd6, Tmcc1, Cd9, Asphd1, Piwil4, Kat2a, Wnt2b, Ttc39c, Mtx1, Gzf1, Rlf,
Mon1b, Rpe, Dcdc2a, Jhy, Dusp1, Casz1, Fignl1, 4930579F01Rik, Hspb6, Hnrnpa2b1, St8sia5, Spo11, Prorsd1, Adsl, Zfyve1, Elovl6, Bid, Spdef, Ripply3, Tfip11, Timm9, Pcgf5, Pak2, Gprin2, Eif5a,
Rab10, Utp18, Clvs2, Cdk5, Adamts1, Lpin3, Traf3ip2, Tgfb3, Ino80, Dysf, Tcf12, Zbtb26, Cpne2, Oxsm, Chd1, Edc4, Irak1bp1, Snhg11, Etfbkmt, Ppp1r1b, Ramacl, Myocd, Angptl4, Fezf2, H3c2,
Clcf1, Foxred2, Magel2, Garre1, Sh2b3, Twist1, Zfp808, Hnrnpa1, Selplg, Slc4a7, Msi2, Krt42, Hdac7, Zfp119a, Dock5, Etv1, Smg6, Vstm2l, Clec12a, Sh3bp1, Hypk, 1700012B07Rik, Crim1, Ecscr, Ring1,
Il17rc, Ccz1, Gal, Dlc1, Ypel1, Sncb, Irgm2, Kif21a, Pus1, A730049H05Rik, Unc5c, Nr2c1, Matr3, Ptgfrn, Zfp280d, Tmem185a, Trim67, Mcoln2, Celf5, Rab5c, Mad2l1bp, Zbtb7a, Morf4l2, Mier3, Cert1,
Rusc2, Crlf2, Tesc, Mgst2, Ankmy1, Tgfbrap1, Ruvbl1, Gm3248, Fam167a, Spon2, Cnksr3, Alad, Slco5a1, Zfp618, Bloc1s6, Atf7, Tmx2, Chst15, Rcc1l, Arx, Mcm7, Runx3, Itga6, Urgcp, Uspl1,
H2ac23, Gpt2, Ppfibp2, Fto, Cfap44, Rpp14, Kif3c, Slc26a6, Npr2, Pcdh19, Palb2, Rfx2, Xpo1, Scn1b, Arhgap21, Lrrc8b, Lztfl1, Suco, Polr1h, Slc9a2, Polr2d, Zfp865, Washc4, Taok2, Eno4,
Wdr83, Adam23, Tfpi, Ip6k2, Sec24d, Hnrnpr, Mettl4, Kcnj4, N4bp2l1, Tbp, Nkain4, Rassf4, Asah1, Pmepa1, Spred1, Eva1a, Adnp2, Tnnt3, Bhlhe40, Ccdc126, Dcaf11, Cldn9, Rrp1b, Yif1b, Zfp663,
Arhgap35, Efhc1, Cdip1, Smurf1, Parp3, Armcx6, Kif20b, Adamts9, Tmem161b, Spg7, Slc66a2, Atf3, 2200002J24Rik, Fbxo22, Vdr, Plaat1, Tpm3, Mall, Cldn2, Ier5l, Rcor2, Bpi, Prm2, Stxbp4, Agap3,
Ifitm5, Kctd5, Shroom2, Pole4, Smim14, Zfp963, Fezf1, Elovl1, Med12l, Tmem167b, Rnaseh1, Smyd1, Csrp3, Cox19, Smim7, Gmppb, Dlec1, Sfmbt1, Magi1, Krt7, Cbr1, Taz, Fastk, Dnajc19, Ube2o,
Zfp850, Nubp2, Mgarp, Timm17b, Gemin7, Klk1, Folh1, Esrra, Sap25, Map3k11, H2bc22, Fat1, Maco1, Hnrnph1, Pxn, Zfp69, Kctd7, H2ac13, Entpd2, Nono, Rc3h2, Zfp629, Egf, Lgals1, Mcat,
Cyyr1, Fth1, Rragd, Inpp5d, Rpl3l, Ddx42, Ccdc68, Hpca, Ca3, Arhgef17, Atp6v1d, Gm14137, Tm6sf1, Pdss1, Btbd8, Ptpa, 4930447C04Rik, Dnase2a, Lig4, Frmd4b, Spout1, Loxl4, Cdkn2d, Fan1, Ctsw,
Nudt18, Gdpd5, Dgcr6, Chat, Bcat2, Rev1, Snupn, Srebf2, Dck, Mocs1, Kcnd2, Zdhhc2, Zbtb33, Tmem127, Armc9, Exoc6, Izumo2, Msc, Npr3, Pikfyve, Ubxn1, Wdr86, Rps2, Ap1ar, Dnajc24,
Trim59, Cfap54, Napa, Brsk1, Rxfp3, Exosc8, Rab44, Dcaf13, Hoxb2, Tm9sf4, Smyd2, Ccdc191, Trp53inp1, Dennd2d, Kctd3, Phrf1, Yod1, Zfp935, Slc22a15, Chid1, Hspa1l, Glis3, Rarg, Tysnd1, Ndufb11b,
Mknk2, Hsp90ab1, Tpgs1, Adamtsl1, Sit1, Irag2, Septin2, Gng5, Phf21a, Dhx16, H2ac12, Katnb1, Mastl, Morc2a, Dppa5a, Esrrg, Ap2a1, Ints13, Pkp2, Top1, Map3k9, Rps25, Rapsn, St6gal1, Arsg,
Ptk2b, Mnx1, Polr1b, Id3, Klf10, Rbm38, Abca1, Rai1, Nefm, Ndufc1, Dock11, Phf5a, Acsf2, Lrrc8c, Cdk2ap1, Vamp4, Ptges, Gpatch8, Rsph6a, Soat2, Cnot12, Or51k1, Zfp24, C730034F03Rik, C1galt1c1,
Stard10, Etnk2, Tomm5, Efcab9, Palld, Chchd7, Plxnb1, Daam1, Rps27, Sdha, 9230112D13Rik, Gjc1, Nr1i3, Trpm1, Clic6, Rpap1, Pde3b, Lrrc57, Slc6a8, Crybb1, Slc22a23, Ube2r2, Rimklb, Ildr2, Zfp239,
Ect2l, Gsdma, Trim44, Pspc1, Med24, Gtf3c4, Mndal, Stx1a, Hnrnpk, Mrpl45, Zfp408, E130114P18Rik, Opa3, Scube1, Pabir2, Poc1a, Phf14, Slc11a2, Gamt, Ptpn13, Nkain1, Nmnat2, Fzd2, Pik3cd, Dhx9,
Gtf2h4, Treml6, Tal2, Tuba3a, Peg10, Gm3604, Cnot6l, Nosip, Drc4, Lims1, Pafah1b2, Dpy19l4, Wrn, Exo1, Man2c1, Mrgprf, Klhl20, Epop, Klhdc4, Pou4f3, Cysrt1, Klk1b26, Dipk1b, Nrip3, Gdpd2,
Heatr4, Mpi, Dusp5, Tll1, Hoxd13, Dnali1, Phka1, Mycn, Usf2, Sec13, Trib1, Gls2, Bfsp2, Enc1, Syngr1, Tmem63c, Zfp385b, Acadsb, Ppm1d, Cdkn1a, Clip3, Snai2, Rdh13, Phlda2, Chmp4b,
Smad3, Pcdh18, Zc2hc1a, Adamtsl5, Bmp1, Pcid2, Hvcn1, Rsrc1, Cep290, Nav1, Katnip, Ktn1, Sh2d3c, Atad2b, Gfod2, Tmem38b, Itm2a, Tob2, Foxh1, Tsacc, Art5, P2rx3, Galnt17, Rgs8, Snrnp40,
Parp11, Lsm3, Slc4a4, Cenpw, Zfp819, Fgf1, Zgpat, Pex16, Itfg1, Nsmce1, Bin1, Lmf2, Zfhx4, Sulf2, Pcx, Ccdc82, Wnt5a, Smg9, Spidr, Rsph4a, Smim13, Necab1, Arel1, Sult5a1, Plekho2,
Phc2, Tet3, Nfic, Ppp1r3g, Pabpn1l, Slc43a3, Cemip2, Asnsd1, Cntnap5a, Picalm, Pik3r4, Gatc, Bgn, Sertm1, Foxl3, Akap13, Gprasp1, Supt4a, Tubb5, Usp31, Ubl7, Tafa4, Tmem158, Serpinh1, Sorbs2,
Ints2, Sir2l1, 3110070M22Rik, Rb1, Cox6c, Fbxl17, Glcci1, Atg16l2, Has2, Zfp335, Cspg5, Tns1, Rest, Iqgap3, Rab1b, Stk25, Git1, Banf1, Ldb2, Asxl1, Spag9, Trim50, Zyg11b, Pald1, Synrg,
Nectin2, Tlk1, Kif17, Mlip, Pdgfa, Csnk2b, Nicol1, Pla2g7, Galt, Ywhah, Npc2, Mbp, Pcbp1, Hps4, Cntf, Gnaz, Unc80, Hmgxb3, Vapa, Nr5a2, H1f6, Gsk3a, Syt6, Casp3, Pgap1,
Hnf1a, Prkcg, Flcn, Cbarp, Rnf11, Mb21d2, Ube2w, Sft2d1, Rpusd4, Rac1, Herpud1, Srsf1, Cyp4f13, Popdc1, Plcb1, Ciz1, Adpgk, Ptov1, Dgkz, Vil1, Foxo4, Srms, Pbrm1, Faap24, Klc4,
Stx8, Ccdc107, Gsg1, Ccdc190, H2-M5, Asap3, Cryba2, Polk, Prune1, Tbx2, Mrpl20, Med25, Srsf10, Radx, Tmem267, Dclk2, Ech1, Akt1s1, Snrnp70, Katna1, Ewsr1, Megf6, Shisa6, Sprn, Clcn3,
Adrm1, Hilpda, Tmem143, Fdxacb1, Tagln2, Cpeb4, Smad7, Sf3b5, Wdr90, Insig1, Cltc, Mfap1b, Ccdc24, Trim47, Sh3d19, Serpine1, Bhmt2, Zdhhc18, Ca6, Arfip2, Zdhhc12, Dennd2a, Edn3, Ovol3, Rab6a,
Chac2, Mpc1, Dbt, CK137956, Cyb561, Derpc, Tril, Dxo, Hdac4, Slc35a5, Mtch2, Zfp820, Fcf1, Arl14ep, Gtf2b, Bcl3, Ebf2, Arhgap1, Drc1, Gipc2, Kcna7, Pdlim4, Acan, Ctnna3, Epc1,
Arhgef9, Gli3, Icam1, Eif2ak2, Acrbp, Prrt2, Evi5l, Nlgn1, Uchl1, Nat9, Cenps, Robo3, Actr2, Ndor1, Ccdc85c, Agap2, Spsb2, Zkscan16, Actr3, Pus7, Trmt1, Kcns1, Yap1, Prrt1, Rnf32,
Gm9918, Tsc1, Senp6, Dip2c, Ndufa9, Cdc40, Cldn8, Abr, Cd2, Cass4, Selenof, Adhfe1, Maml2, Sox10, Tgfbr3, Usp37, Eml3, Slc25a12, Rassf2, Armcx3, Stard6, Prkag1, Tpcn2, Tex15, Zbtb2,
Zbtb14, Phactr2, Mindy3, Cmbl, Uhrf2, Ppip5k1, Pcmtd1, Aco2, Proser1, Pacsin1, Aim2, Cdc6, En2, Bcor, Ostm1, Hspe1, Gm9837, Msh3, Aplp2, Jam2, Ctxn2, Rgs16, Eid2, S1pr2, Trub1,
Rpn1, Ffar2, Prkd1, Dbi, Scn2a, Hdhd3, Med13l, Ilkap, Zdhhc13, Purg, Mavs, Sgk1, Trnp1, Isl2, Gstm7, Dusp23, Hoxd3, Pbdc1, Arid2, Lins1, Klf8, Pabpc1, Plekha7, Septin11, Siral2,
Psd2, Zfp513, C2cd2l, Odad4, Lck, Tp63, Gm11175, Tsnaxip1, Ugt8a, Pwwp3b, D030025P21Rik, Tfpt, Zbtb6, Ppard, Cds2, Arhgap6, Igfbp5, Ttn, Vapb, Ccna2, Prrc1, Tulp3, Fgf21, Dkk2, Frs2,
Rcsd1, Hipk1, Dguok, Jph4, Ptrh2, Cacnb2, Clmn, Brme1, Radil, Rnf112, Rpl7, Rnf125, Gcdh, Ptbp1, Dlgap2, Lias, Spink10, 4930524J08Rik, Gas2l1, Tmem98, Zfp592, Slc12a5, Epb41l4b, Nufip2, Ubac1,
Usp27x, Nvl, Cabp1, Cul1, Cfp, Wnt7b, Aff4, Sox4, Cux1, Zfp866, Rasip1, Zc3hav1, Calm1, Phf3, Rpl23, Apobec2, Gja1, Sumo3, Bahd1, Rnf157, Osr1, Gm10203, Gnb4, Dpp9, Kdr,
Pdxp, Ncmap, Sart3, Mrps33, Snca, Tlr9, Socs5, Rpgr, Pcp4, Fblim1, Slc4a2, Sp1, Zfp644, Cops7b, S100a1, Nap1l2, Lhx4, Tab3, Padi6, Atm, Mkks, Rpn2, Tk2, Pemt, Rac3,
Zfp280c, Slbp, Pon3, Tead2, Vasp, Mettl14, Thrap3, Cip2a, Baiap2, Nectin3, Slc9b2, Sp4, Coro7, Shoc2, Tdg, Gmppa, A830005F24Rik, Fgfr4, Pigv, Cmip, Gjb2, Alkbh7, Sez6l, Cybrd1, Grid1,
Zfp872, Ap3d1, Zfand3, Gpx7, Ntan1, Slc8a2, Gng7, Spag5, Cand1, B4galt2, Zfand2b, Fbxo28, Ctps2, Mast1, Cimip2a, Rft1, Capn5, Gadd45g, Arf5, Apbb3, Prmt6, Trim7, Gm5134, Btbd7, Nsmce4a,
Col8a2, Spns3, Dgkd, Arl5b, Plk3, Josd1, Piezo1, Cyp7b1, Pax1, Arhgef39, Serpinb9, Rtp3, Ccdc86, Imp4, Celsr2, Lin37, Nrp1, Pkn2, Rheb, Tubgcp6, Arhgef10, Plagl1, Zbp1, Mark2, Ankrd54,
Shkbp1, Hspa2, Thra, Rev3l, Mgat4a, Pax8, Cabyr, Nbea, Zfp395, Cntnap5b, Hs6st1, Ccm2, Mylip, Txlna, Cd274, Ccdc57, Rbl2, Emilin1, Hgs, Ctnna1, Elmod2, Egr2, Sclt1, Rp2, P2ry1,
Rnf139, Acsl6, Frg2f1, Shisal1, Asb10, Bora, Alpk3, Acsf3, Abcd1, Cfap126, Vps45, Rad17, Oplah, Hsp90aa1, Cerk, Nags, Ino80b, Npb, Cplane1, Prss23, Fam114a1, Ptpn5, Mad1l1, Gtpbp2, Tgs1,
Htr2b, Cnksr1, Zfp668, Ppp1r10, Tmem79, Tcea2, 2610021A01Rik, Folr1, Acvr2a, Hipk4, Nkiras2, B3gnt9, Ufsp2, Ppm1g, Gm6569, Rcn2, Qtgal, Scn8a, Wipf3, Tspan12, Spint2, Pgap2, Eef1akmt4, Ash1l, Ccnjl,
Arb2a, Scnn1a, Abcc3, Cog1, Svop, Kctd12, Serping1, Syna, Stxbp5, Pirt, Nedd4, Zbtb43, Kcnh3, Pkm, Ino80c, 6430548M08Rik, Arhgdig, Scube2, Ptprcap, Mis12, Ppp2r5b, Dnmt3l, Smap2, Col18a1, Gm20431,
Ncald, Zbtb37, Acbd6, Eif2b1, Gins4, Pcbd2, Set, Arhgef16, Tnnt1, Arhgef15, Gss, Sema6d, Esyt1, Ndufa5, Rgs9bp, Adarb1, Aspdh, Tbcc, Txnl4b, Gskip, Ift81, Mthfr, Clec4g, Armcx1, Zfp689,
Calb1, Eif1ad, Gm20521, Eif4g1, Zfp169, Spag7, Chsy1, Tomm6, Prnd, Dusp6, Rad54l2, Itm2b, Nop9, Cox5a, Ddx51, Ggta1, Skic2, Ift88, Mrps27, Tshz2, Hfe, Foxg1, Slc7a7, Ube2h, Dennd5a,
Ice2, Brca1, Cplx3, Tmem177, Ppp1r12c, Ptpn7, Itpripl2, Gatad2b, Nr1d1, Tmem151b, Pth1r, Kcnn2, Adar, Palm, Smad4, Ctnnb1, Evi5, Rmi1, Kcnj6, Crbn, Sparc, Six1, Tmem200b, Socs2, Loxhd1,
Rybp, Atp4a, Cyp4x1, Nfatc2ip, Bmal1, Cyp1a1, Dmc1, Prickle1, Cxcl14, Dnttip2, Sumo1, Cldn15, Det1, Hoxa7, Npc1, Gdf7, Ybx2, Zbtb17, Iqcc, Tcam1, Csrp1, Clec2l, Tmem42, Hsd17b14, Chordc1,
Arhgap39, Pfdn1, Procr, Jkampl, Cox4i2, Abl1, L1td1, Ccnj, Tmsb4x, Zfp12, Sdc4, Igsf10, Sh3tc1, Patz1, Rrad, Ncoa1, Lig1, Nkx2-2, C130050O18Rik, Mrpl51, Palm3, Abca13, Irs2, Gatd1, Ckm,
Ubc, Als2cl, Spats2, Kcng3, Uchl5, Xkr7, Nedd4l, Ndufaf6, Grem1, Mybph, Trabd, Ahdc1, Angpt2, Ppfia4, Col25a1, Elf4, Gpkow, Cdiptos, Emc9, Ywhag, Nob1, Gabrg2, Lctl, Zdhhc3, Aifm3,
Jade1, Mapk3, Skil, Ifngr2, Kcnb1, Itprid2, Clns1a, Sf1, Wdr6, Akap7, Nopchap1, Eif2s3y, Pfkfb1, Actr10, Trpc4, Clu, Fndc11, Krit1, Adipor2, Cdh15, Scaf8, Rpl27, Dus1l, Prorp, Mtss1,
Snurf, 9530068E07Rik, Fkbp5, Fubp3, Abcg4, 1700028K03Rik, Hnmt, Akip1, Guf1, Dnajc27, Gcgr, Wwox, Pip4p1, Gfi1b, Armcx5, Usp38, Nid2, Nacad, Zfp36, Msrb2, Pms1, Armc10, Cacng3, B4galt5, R3hcc1l,
Pym1, Apool, Pcsk5, Stip1, Ccdc116, Hmcn2, Tcte2, Vmac, Bud13, Lif, Ccdc9, Zfp560, Fosl2, Nanog, Cep192, Ccrl2, Rasl12, Hpdl, Ppef2, Ap1g2, Msh5, Clstn3, Gla, Terf2, Mylk,
Rnase6, Tmod4, Zfat, Psmd2, Exoc2, Tfpi2, Supt7l, Smdt1, Cbx1, Col9a2, Arfgef2, Dipk2a, Dpp10, Gmfb, Slc24a1, Poc5, Ncor2, Ddx39b, Spg11, Setd1b, Gtf2h1, Mfap3l, Scamp5, Pcbp2, Agtr1a,
Uqcrb, Zhx2, Cables2, Pde7a, Oas1g, Zhx3, Lama5, Scap, Dcaf12, Gja4, Fancc, Syp, Slc35d1, Nfu1, Mkrn2, Lrp2, Ppp2r1a, Aamdc, Btbd6, Slc29a2, Mctp1, BC030500, Nat3, Hspa4, Commd5,
Aldh4a1, Suz12, Dcph1, Eno3, Lpcat4, Hus1, Rnase10, Atad3a, Ssr2, Slc13a5, Wipi2, Dclk1, Polq, Zbtb40, Lrfn4, Gm973, Tut4, Eef2k, Dsp, Smc2, Trpc4ap, Nr4a1, Mydgf, Oaz1, Atp5f1e,
H2ac22, Blmh, Klhl22, Pum1, Phlpp1, R3hcc1, Hoxd8, Lca5, Hunk, Kctd10, Itga9, Thap1, Brdt, Itgb1, Rhobtb2, Ovol2, Dzip1l, Urah, Wipf1, Rps6ka6, Src, Tcf23, Spred2, Pde7b, Hoxb4,
Ckap5, E2f7, Pfkfb4, Dram1, Dcps, Anapc7, Inava, Gnptg, Ppm1b, Atp11b, Saysd1, Rarres2, B230104I21Rik, Arhgef19, Nexn, Pax6, Zfp503, Arl5a, Adgre5, Plin3, Trim39, Tnks2, Ncam2, Pik3c2b, Stx1b,
Col2a1, Sfxn1, Slc35b1, Cdca5, Tpd52l1, Vill, Msh2, H2bc27, Efhc2, B230307C23Rik, Htr6, Snai1, Prkaca, Hnrnpc, Ndufs4, Laptm5, Slc6a7, Utp4, Hebp1, Zc3h14, Timm10b, Runx1t1, Arhgef7, Slc27a2, Hoxc8,
Aff1, Ldlrad4, Chd2, Ogfr, Rb1cc1, Zfp768, Nek4, E2f3, Denr, Ark2c, Ube4a, Ppil2, Exd1, Bach2, Irgm1, Capn1, Pde8b, Hs3st3b1, Cimip3, Meis2, Stpg1, Rps13, Prx, Chek1, Nppb,
Cks1b, Mix23, Lrpap1, Tnk2, Mindy1, Samd15, Hoxc12, Trim6, Gpaa1, Gstk1, Pou3f3, Stag2, Sde2, Gtf2a2, Ahcyl2, Ank3, Atrn, Lhpp, Fam234a, Gsk3b, Tmem179, Eed, Nsg1, Gpbar1, Dennd3,
Cdk16, Atf5, Lsm14b, Tarbp2, Hyal2, Bnc2, Mettl17, Ncs1, Cnbp, Rgcc, Ece1, Deaf1, Ywhaz, Aldh16a1, Ralgps1, Mis18bp1, Cep19, Csmd2, Asb7, Brinp1, Arrb1, Lrfn5, Bmerb1, Ccnt2, Tmem196,
Pphln1, P3h4, Blm, Chic1, Nbeal1, Speg, Hrk, Adcy8, Cracr2b, Ttc16, Kmt5b, Asb15, Pycr2, Ppfia3, Syt8, Scrt2, Amd1, Gtpbp10, Gcnt2, Marchf2, Shcbp1l, Gm3336, Hr, Mcoln3, Slc33a2,
Mapkapk5, Dydc1, Fras1, Cirbp, Errfi1, Trim14, Mlf2, Ubald2, Zswim4, Pif1, Zfand5, Eif1a, Ifitm2, Impa1, Ctcf, Cybc1, Prss12, Lpo, Commd8, Dynlt1, Zfp318, Drosha, Myc, Hddc3, Klhl3,
Mrpl10, Ptk2, Schip1, Gm10912, Ctsc, Mnt, Bcat1, Phyh, Mapkapk3, Dus4l, Daglb, Nrxn3, Rrm2, Ilk, Otub1, Tssk6, Cpxm2, Clic4, Tmed6, Gnl3, Trim13, Dcakd, Rassf1, Npy4r, Evc2,
Srcin1, Ddx3x, Tab2, Cisd2, Cux2, Ahsg, Tmprss4, Tenm4, Cflar, Slitrk1, Myl10, Cd74, Yars1, Cenpb, Dmtn, Letm2, Grin2c, Ube2e2, Septin1, Ift122, Zer1, Taldo1, Dtd2, Abca2, Lrrc43,
Hmgcr, Pum3, Nhlrc3, Agtrap, Dixdc1, Pomgnt1, Dpf2, Zfp882, Rbm47, Cdc42se1, Gmeb2, Fgf9, Nup210l, Rims3, Eif3g, Poln, Mcc, Ppp5c, Nomo1, Tspoap1, Zfp236, Qtrt2, Tedc1, Plekhg5, Pias3,
Atg3, Mkrn3, Rnf43, Thoc7, Sh3pxd2b, Dcaf1, Phf7, Efl1, Ftl1, Mrps5, Srrd, Lhx9, Appl1, Acp1, Ndufaf7, Pex14, Rabgap1l, Tmem234, Actn1, Cnmd, Glud1, Mon2, Hpf1, Prdx2, Myo18b,
Acot11, Wdr70, Kif1b, Kcnd1, Eps8l1, Rell2, Tbc1d8b, Cers4, Nrip1, Nsmf, Tmem11, Drc5, Cbx5, Taok3, Miga1, Sorcs3, Grm6, Tomm20, Sucla2, Dalrd3, Sez6l2, Strn3, Hspd1, Herpud2, Mei1,
Ogt, Creb3l2, Marchf8, Simc1, Atp6v0b, Jarid2, Pot1a, Zswim6, Smarcd3, Sncaip, Sp9, Abce1, Stx3, Tef, Mycl, Sphk2, Zic1, Efcab6, Synpo2l, Ppp1r7, Slamf9, 5730596B20Rik, Hap1, Btaf1, Dact1,
Pros1, Lrrc3b, Lsm1, Thoc2l, Bcl2l11, Gdap1l1, Slc39a3, Afg1l, Poldip3, Zfc3h1, Far2, Hpse2, Nudt9, A730061H03Rik, Clcn5, Cimap1c, 2310022A10Rik, Card10, Csk, Lama4, Sh2d5, Irs3, H2ac7, Ogfod3, Rcbtb1,
Prdm15, Kcnma1, Lrrn4, Guca2a, Snx15, Fpgs, Elmo3, Col6a2, Gm10840, Cdh8, Stpg3, Tctn3, Usp13, Psmb8, Rchy1, Ube2j2, Aurka, Zfp563, Nmnat1, Klhl14, Kbtbd3, Rtn4rl1, Fmn2, Gprc5c, Fstl5,
Ppp1r14b, Ing1, Prss48, Nfkbie, Wnt3a, Acvr1, Slc6a13, Ube2q1, Gins2, Amotl2, Rpl3, Aloxe3, Plpp3, Nfs1, Etv6, Abca17, Esco1, Dhps, Fam161a, Ung, Tsen15, Map4, Six4, Npas2, Ndufb9,
Raet1d, Psph, Rbm4b, Cnpy3, Arrdc5, Mrpl16, Rnf17, Ifitm1, Slc16a6, Pink1, Mtmr11, Ddx47, Med29, G6pc3, Apobec3, Chrne, Sh3pxd2a, Trip12, Prep, Ache, A930004D18Rik, Hexd, Fscn1, Caskin2, Ptpdc1,
Fundc2, Nat8f4, Ajuba, Snx3, Plpp4, Kcnq4, Pnma8b, Gata2, Phldb1, Hsd17b11, Lrrc56, Kctd17, Gmeb1, Abi2, Rgma, Heatr5b, Ptgs1, Zfp110, Gabrb2, Fmo1, C2cd5, Usp2, Ndufv1, Gpr155, Fev,
Cd6, Atp6v0a4, Med27, Gpld1, Peg3, Dus2, Mro, Zfp932, Hsd3b7, Tnfsf9, Mmab, Ercc6, Dusp12, Ahrr, L3mbtl2, Tbata, Zfp512, Ikzf4, Cenatac, Slc38a5, Upk2, Zfp566, Nrep, Map2k6, Cpne6,
Gstt1, Cebpzos, Cadm1, Il1rn, Fhad1, Pdlim2, Stmnd1, Carm1, Ctdnep1, Ccdc122, Zdhhc19, Fli1, Prob1, Srrm3, Dnajc7, Phf21b, Eapp, Nutm1, Cdk17, Klf16, Pla2g4b, Cmtm8, Prrc2c, Rab3ip, Chchd2,
Cldn4, Fntb, Ltbr, Mri1, Apbb1, Ephx4, Wdr19, Prag1, Ccdc136, Lama3, Ube2d3, Nr4a3, Hnrnpf, Rprd2, Fam149b, Trpm4, Celsr3, Tbc1d2b, Arhgap22, Pm20d2, Prrg3, Nucks1, Kri1, Psmb11, Afdn,
Golga7b, Eif2ak1, Rab36, Pls1, Sdk2, Ebf1, Map2k2, Klhl34, Golga7, Cep170, Ftsj1, Hmgxb4, Smpd4, Mrps24, Isoc2a, Napb, Mxi1, Tmed8, 2410002F23Rik, Inpp5f, Galnt2, Gm3558, Ext1, Lamtor1, Pafah2,
Tbl1x, Spata20, Prxl2c, Zmynd8, Sgms1, Apaf1, Tph2, Dnah2, Thsd4, Itga2b, Sertad4, Lats2, Prdm2, Smn1, Zfp740, Gpn3, Cdkn2aip, Raver2, Chrna9, Krtdap, Crot, Dmpk, Xpnpep3, Map2k5, Vamp8,
Tmem132d, Rasgrp3, Gramd1a, Agpat1, Dppa2, Ccne1, Mier2, Gm10762, Mdm4, Gm10549, Vrk2, Ankrd6, Aldh1l2, Galnt1, Zfp212, Tns2, Hspa1b, Bin3, Taf10, Ngf, Tomm40, Kcnc1, Ethe1, Ythdc1, Cxcl16,
Zfp467, Gm20509, Rab35, Sulf1, Gpr146, Smarcc1, Calcr, Nr0b1, Pcolce2, Srp9, Mtmr2, 4933406P04Rik, Sema3a, Kcnh7, Rpl9, Polr2e, Hlf, Piga, Hoxc10, Megf8, Ccdc174, Txndc12, Gabrb1, Ahcyl1, Syncrip,
Rap1b, Gna12, Apc, Numb, Abi1, Ogfrl1, Smpd5, Slc35e2, Kat8, Zfp182, Rcn1, Klhl15, Scrib, Sgip1, Cage1, Rbl1, Usp9x, Zc3h12c, Acin1, Ankrd34a, Relt, Dhrs9, Mrgpre, Scarb2, Dusp14,
Lamc3, Mapk1, Zbtb18, Dll4, Tsr3, Gdf1, Cdkn1c, Strbp, Cdv3, Sstr5, Tbx4, Zdhhc21, Sertad1, Tnfrsf1b, Phlpp2, Tsku, Emx1, Rgs9, Ccar2, Slc2a13, Myf5, Stat6, Dhx15, Hspb9, Lrrc8a,
Nrarp, Echdc3, Bin2, Triobp, Atrnl1, Rita1, Vipr1, Sirt6, Ranbp9, Ylpm1, Mrpl27, Slc14a1, Zkscan1, Tcp1, B3gnt5, Mcm10, Toe1, P2rx7, Cdc16, Ganab, Mmp17, Padi4, Ddr1, Trim25, 2610318N02Rik,
Fnip2, Shox2, Bckdk, Fads3, Prox2, Kcnn1, Slc4a1, Tbx1, Sass6, Kif9, Srpk3, Slc2a12, Marcks, Amph, Slc7a10, Fam110a, Dnm3, Stradb, Mbd5, D930048N14Rik, Ccdc33, Zeb2, Rtkn, Fosb, Cfap97,
Elk1, Sptlc1, Peli2, Pomt2, Psen2, Dop1a, Ntm, Rfc2, Tafa3, Arhgap4, Rab28, Prr29, Gm20547, Tmem220, Islr2, Polg, Syvn1, Cd164l2, Tenm1, Cntrob, Jkamp, Prmt9, Irf3, Cdkl3, Dyrk1b,
Eif3i, Tmem125, Ddx25, Slc7a9, Zeb1, Atg14, Ttll11, Ms4a6d, Morc4, Shank1, Shld2, Rps27l, Gpr35, Rap2c, Atg13, Atxn7l1, Sphk1, Spin2c, Myl4, Guca1b, Scn9a, Cxcl3, Elf1, Rabl2, Ctf1,
Tm9sf3, Rassf3, Serinc2, Atp9a, Dmrta2, Wdr62, Tspan18, Efna4, Caln1, Zfpm1, Pigyl, Ube2b, Sh3rf1, Mx2, Pramel51, Usp42, Spaca9, Casp9, Lima1, Ccdc81, Ube3c, Cacna2d4, Fbxw5, Fndc3a, L1cam,
Accs, Hgsnat, Lrriq1, Grn, Dnaaf5, Nmd3, Aqp7, Fetub, Abcc1, Dgkq, Shd, Gpatch11, Nr6a1, Trip6, Aicda, Abcg2, Gm2237, Dhrs3, Slfn5, Ptpn9, Lonrf2, Mak16, Ell2, Tcea3, Zfp365,
Tmem213, Tmem119, Tns4, Dab2ip, Ly6h, Uevld, Lyrm9, Ctbp1, Mospd1, Kctd6, Arrdc4, Asb16, Tdp1, Neil1, Rfx1, Nfkbil1, Mlph, Mcur1, Mdfic, Elf2, Socs3, Fbxl19, Cobl, Tanc2, Anapc16,
Pld3, Atp5mc2, Hsf5, Dicer1, Lingo2, Thoc3, Fam98a, Bap1, Bag6, P3r3urf, Tcirg1, Rtn4, Sema3b, Dennd1c, Camsap1, Cul3, Pdxk, Ribc2, Brf1, Mbd2, Prpf4, Afap1, Gzmm, Rapgefl1, Dpysl5,
Zfp692, Efcab8, Slc24a2, Trpc7, Gatm, Wdr27, Ccdc148, Cit, Ctu2, Crtc1, Atxn7l2, Zkscan8, Oga, Echdc1, Slc7a5, Arhgef25, Usp40, Slc43a1, Pax5, Rin2, Gm13283, Tle1, Srm, Mapkbp1, 2010109A12Rik,
Irf8, Ubald1, Th, Sidt2, Lamb2, Pclo, Jph3, Fh1, Rgs5, Ankdd1b, Ubxn7, Plpp5, Strn4, Malsu1, Sack1e, Sirt2, Spata6l, Wnt10a, Rims2, Bag2, Tbxas1, Uncx, Ccdc146, Samd5, Txnip,
Pcnx3, Msmp, Osbpl1a, Fxyd1, Snx19, Tarbp1, Lypd2, Wwc1, Ampd3, Dmgdh, Bcl9l, Ankrd55, Map4k4, Tent4a, Igsf3, Fnip1, Bend5, Rapgef4, Hipk2, Actr5, Hs2st1, St8sia4, Polr1e, Epha4, Ca13

Transcription factor: Znf281 (zinc finger protein 281)
